NCCMPNST2C1
Homo sapiens, Harmonizome dataset DepMap CRISPR Gene Dependency

Malignant Peripheral Nerve Sheath Tumor cell line (Cancer Dependency Map)

Link: https://depmap.org/portal/cell_line/ACH-002800
Set type: cell line
Association: gene-cell line associations by sensitivity of cell line to gene knockdown
Measurement: relative cell proliferation

Genes (323):
DDX60L, SLC8A3, ANKAR, OTUB2, BTBD18, SLC26A6, EEF1A2, NLRP11, DEPDC4, ZFYVE19, TMEM45B, DMAC2L, SECISBP2, ANXA4, KCTD20, PEAK1, IDO1, UNKL, FAM178B, CCDC14, AKAP11, CETN1, FAM181B, EPDR1, VCAN,
EPHB3, WSB2, KRTAP12-1, ABCB6, CACNB4, TRIM26, CABP1, NXPH4, TBC1D2B, PYROXD2, CLEC11A, PARP3, TBC1D8, NOMO1, GARIN1B, PPP1R12B, GABRA3, ZNF445, LILRA4, IL18R1, ZNF799, RFX4, TM4SF5, DENND6B, CNP,
CYP21A2, TCTN2, TLR1, RND2, ACTL6B, ACOT2, FAM3D, CD6, TICAM1, SORT1, MIB2, ANKRD39, ACTR1B, TENT5C, AMDHD1, NAB1, REV1, TTYH2, CLIC2, CRISPLD2, RNF135, CHN1, EMP1, OR5I1, LRRC40,
FGF23, TMEM145, MAGEB3, PTN, IL6, KLRC3, ASPRV1, INA, PPM1A, TRPC4, IFNA17, C21orf58, LRRC27, AMT, TXNDC15, HHIPL1, VRK2, DOCK3, CATSPERD, PRPSAP1, EVPL, SYNPO2, KCNIP3, OR1L3, DEFB116,
KLHL21, NMS, JKAMP, KAZN, MYO3A, TMEM176A, OR4C13, ZNF772, KCNB2, RNF149, LONP2, SEMA5A, PROKR1, CNR1, SH3TC1, KLHL35, DMRT2, SIGLEC8, SLC17A3, SLC66A3, PLEKHH1, PER3, RLIM, N4BP3, COL22A1,
EN1, COX6B2, SQOR, OR6B1, RIPPLY1, TMEM54, ARID5A, MAPK1IP1L, ZDHHC24, CPNE4, ADCY7, GNAI2, LMAN1, FAM170B, PXDNL, BBS2, SIGLEC5, LYG2, SERTAD3, ATG5, BCL2L2, ZFAND2A, ZNF385B, ZNF473, PPP2R5C,
IL2RB, TMEM247, STMND1, PLCH1, PDGFRA, TMEM218, KITLG, TANC1, ELK1, ZFP37, XKR4, CAPZA3, GIPC3, IER5L, PCDHA10, FOXL2NB, LIPH, BAG6, WNT2B, PKDREJ, SLC9A2, ATP5IF1, ACSF3, KRTAP29-1, CRACDL,
CAMSAP3, KIF20B, HMMR, CADM4, PEMT, ACSBG2, CNOT11, KIAA1614, EFEMP1, PTGR2, HP1BP3, SRGAP3, ZAP70, CXCR4, EEA1, SPATC1, TRIR, KHSRP, NRSN1, AGTPBP1, STXBP2, TTR, HACL2, ACOXL, ZNF804B,
MET, GOLGA6L6, ADRA2B, IFNA1, PHLDB2, EIF4E3, PCNX2, TXNDC9, GPRC5B, CNNM4, NHLH2, MRGPRX2, OR6F1, MITD1, RUFY2, PCBP3, AKAP12, CPD, APP, CATSPER2, OR10H4, GDA, RAB29, SPINK2, SPOPL,
ZNF536, F2RL1, UPF3B, PCDHA1, RPL10L, C1QTNF4, UBB, HMGCS2, MPRIP, RSPH4A, PHYHD1, COX6A2, ZNF416, GHRL, WDR45, SYT13, FBXO46, ADGRL3, CCDC158, WNT10A, FYB1, RERE, ADAMTS9, CNGA3, OR1I1,
ZNF165, AGO2, GNLY, TMEM245, OR52E6, STMP1, TRAF3IP2, SLC4A9, IGSF6, SCAMP2, RBMS2, PCDH10, STEAP1B, KRTAP9-6, SLC38A7, MME, PLP1, PPIAL4G, PCDHA4, SMUG1, BLOC1S3, MAP3K13, SAMD4A, ESCO2, NUDT3,
SYT1, VWA7, HBE1, FKTN, GDF5, FAT2, OR2G3, NACC1, TMED1, ABAT, SELENOT, PEAK3, TNR, WNT9B, CYB5R4, CDH23, SNRK, EPHB1, IZUMO2, PRR3, CT47B1, CYBB, HOXC11, IFIH1, CCDC157,
MTA3, PLEKHN1, OR4C6, ZKSCAN8, TCF20, CATSPER4, FBXO34, HOXD3, C12orf56, DRD5, SLCO1B3, FAM168A, MBLAC2, CTSL, RNF43, MYOZ3, GSDMD, BEND2, DYNC1LI2, SPMIP7, SLC11A1, TTC39B, IQSEC3
